Organism: Danio rerio
Source: Alliance of Genome Resources curated wild-type expression
Aspect: zebrafish anatomy

Genes expressed here (1):
- scpp5 (secretory calcium-binding phosphoprotein 5): (Larval:Day 5, RNA in situ) PMID:34690799

Further genes annotated to more specific terms (3):
dkk1b dlx2b dlx4a

Structure: ceratobranchial 5 replacement  tooth
Is a multi-tissue structure composed of dentine, enameloid and tooth pulp that develops from the dental organ.  These structures successively replace the primary  ceratobranchial teeth.
Identifier: ZFA:0005849
Parent terms: is a ceratobranchial 5 tooth
Child terms with annotated genes: replacement tooth 4V (4); replacement tooth 5V (1); replacement  tooth 3V (1)
